Organism: Schizosaccharomyces pombe
Source: Gene Ontology annotations
Aspect: cellular component
Evidence codes: IDA direct assay; ISO sequence orthology

Genes annotated directly (3):
- pun1 (SUR7 family protein): is active in, ISO
- fur4: is active in, ISO
- psy1: is active in, IDA PMID:21832151

GO term: plasma membrane raft
A membrane raft that is part of the plasma membrane.
Identifier: GO:0044853
Parent terms: is a membrane raft; is a plasma membrane region
